Gene set: positive regulation of secretion by cell
Species: Homo sapiens
Database: Harmonizome dataset GO Biological Process Annotations 2023
Description: Any process that activates or increases the frequency, rate or extent of secretion by cell. (Gene Ontology, GO_1903532)
Link: http://amigo.geneontology.org/amigo/term/GO_1903532
Set type: biological process
Association: gene-biological process associations from curated gene annotations
Measurement: association by literature curation

Genes (74):
ABCG1, ACHE, ADAM8, ADAM9, ANG, ANKRD1, ANXA2, APBB1, APBB3, ARF6, ATP13A2, BAIAP3, BMP2, BMP6, CADPS, CADPS2, CD2AP, CD33, CFTR, CLASP1, CLASP2, DNM1L, DTNBP1, EDN1, EDN3,
EXOC7, EXPH5, EZR, FGA, FGB, FGG, FRMD4A, GOLPH3, GOLPH3L, GPER1, GRK2, IER3IP1, IGF1, IL1A, IL1B, INS, KCNB1, MYH10, MYO18A, MYOM1, NMB, P2RX4, PLA2G10, PLA2G1B, PPIA,
PPID, RAB27A, RAB27B, RAB2B, RAB3A, RAB5A, RAB9A, RGCC, S100A10, SLC12A2, SNCA, SOX11, STX1A, STX1B, STXBP5, SYTL4, TGFB1, TGFB2, TGFB3, TMED10, TREM2, TTN, UNC13B, UNC13D
